optic nerve disease
Drosophila melanogaster, Alliance of Genome Resources disease annotations

A cranial nerve disease that is located in the optic nerve.

Identifier: DOID:1891
Synonyms: cranial nerve II diseases; cranial nerve II disorder; disorder of the second nerve; Neural Optical Lesion; neural-optical lesions; Optic Disk Disorder
Parent terms: is a eye disease; is a cranial nerve disease
Child terms with annotated genes: bilateral optic nerve hypoplasia (1); anterior ischemic optic neuropathy (11); optic neuritis (33); low tension glaucoma (15); optic nerve neoplasm (1); optic atrophy (72)
Evidence codes: IEA electronic annotation

Associated genes (26):
- InR (Insulin-like receptor): implicated via orthology, IEA based on Igf1r (Rno)
- yps (ypsilon schachtel): marker via orthology, IEA based on Ybx3 (Rno)
- Jra (Jun-related antigen): marker via orthology, IEA based on Jun (Rno)
- Bx42 (Bx42): marker via orthology, IEA based on Snw1 (Rno)
- Irk3 (Inwardly rectifying potassium channel 3): marker via orthology, IEA based on Kcnj10 (Rno)
- CG3328 (uncharacterized protein): marker via orthology, IEA based on Myrf (Rno)
- CtsB (Cathepsin B): marker via orthology, IEA based on Ctsb (Rno)
- Tehao (tehao): implicated via orthology, IEA based on Tlr2 (Rno)
- mAcon1 (Mitochondrial aconitase 1): implicated via orthology, IEA based on ACO1 (Sce)
- mAcon2 (Mitochondrial aconitase 2): implicated via orthology, IEA based on ACO1 (Sce)
- Eglp1 (Entomoglyceroporin 1): marker via orthology, IEA based on Aqp4 (Rno)
- Eglp4 (Entomoglyceroporin 4): marker via orthology, IEA based on Aqp4 (Rno)
- toy (twin of eyeless): marker via orthology, IEA based on Pax6 (Rno)
- Eglp2 (Entomoglyceroporin 2): marker via orthology, IEA based on Aqp4 (Rno)
- Pvf1 (PDGF- and VEGF-related factor 1): marker via orthology, IEA based on Pdgfb (Rno)
- Atf-2 (Activating transcription factor-2): marker via orthology, IEA based on Atf2 (Rno)
- Tl (Toll): implicated via orthology, IEA based on Tlr2 (Rno)
- Eglp3 (Entomoglyceroporin 3): marker via orthology, IEA based on Aqp4 (Rno)
- tsr (twinstar): implicated via orthology, IEA based on Cfl1 (Rno)
- Pi3K92E (Phosphatidylinositol 3-kinase 92E): implicated via orthology, IEA based on PIK3CD (Hsa)
- Toll-9 (Toll-9): implicated via orthology, IEA based on Tlr2 (Rno)
- Rho1 (Rho1): marker via orthology, IEA based on Rhoa (Rno)
- Cdk2 (Cyclin-dependent kinase 2): marker via orthology, IEA based on Cdk2 (Rno)
- Drip (drip): marker via orthology, IEA based on Aqp4 (Rno)
- fra (frazzled): marker via orthology, IEA based on Neo1 (Rno)
- nej (nejire): marker via orthology, IEA based on Ep300 (Rno) | implicated via orthology, IEA based on EP300 (Hsa)

Further genes annotated to more specific terms (120):
Rab3GAP1 CG16935 Cht10 Tim8 Sod1 Cep290 CASK Octbeta2R Jheh1 Idgf5 Ance-3 mtSSB svp Ance-2 GstT2 Atg6 Ance-4 CG32590 Sod3 mt:ND5 Syb Idgf2 Rab18 dare Cht8
mt:ND2 YME1L unc-104 CG42302 mt:ND4L CG45105 Hsp60D CG2246 mt:ND4 wfs1 PolG2 CG43366 Tim13 Rdh1 beg HGTX RpL24 Jheh3 CatB CG43998 GstT1 SdhAL CG13392 Afg3l2 SdhA
GstT3 mt:ND6 sima mys Acer CG30491 Opa1 p53 Spn85F Sec31 Sod2 Hasp elm CG30495 Cht2 mt:ND3 Nos Cht4 CG34132 CG17883 Cisd2 esn CG6867 GstT4 CG41099
CG3842 Drp1 Ance-5 Ctl1 Eaat1 Cht11 CG43999 Cht9 Idgf6 Prps bib key Cht7 Oseg6 Hsp60B Ance MTPAP Klc Nf1 Idgf4 Jheh2 Cat lsn CG13601 Hsp60C
IFT54 CG17221 MetRS-m Rab3-GAP Coq4 Tbce mt:ATPase6 Hsp60A Fdx1 CG7560 Cht5 fw rho-7 mt:ND1 Idgf3 CG8204 Idgf1 Octbeta3R IKKepsilon Pvr
